Organism: Homo sapiens
Source: Harmonizome dataset GO Cellular Component Annotations 2023
Set type: cellular component
Association: gene-cellular component associations from curated gene annotations
Measurement: association by literature curation

Genes (90):
SRGN, NRG1, ORM2, FGB, TOR4A, CD9, CYB5R1, VWF, PF4, EGF, ORM1, PCDH7, PDGFA, SYTL4, PCYOX1L, GAS6, VEGFB, A1BG, ALB, SERPINA5, AHSG, MAGED2, F13A1, FGG, SERPINA1,
THBS1, VEGFA, SERPINF2, APLP2, CD36, SERPINE1, SERPINA3, IGF1, LY6G6F, PHACTR2, CD109, FN1, ISLR, ACTN2, CLU, SERPINE2, PLG, ACTN4, TGFB2, TGFB1, HGF, FERMT3, TMSB4X, MMRN1, ITGA2B,
THBS2, SELP, LHFPL2, A2M, TGFB3, LEFTY2, CYRIB, F8, GTPBP2, ALDOA, VTI1B, VEGFC, VPS33B, SNCA, APOOL, IGF2, QSOX1, NHLRC2, PROS1, PECAM1, SPARC, VAMP7, TEX264, FGA, TIMP1,
STXBP1, F5, SERPING1, APP, OLA1, STXBP3, PPBP, CFD, ACTN1, PDGFB, KNG1, VEGFD, TMX3, ITGB3, SCCPDH

Gene set: platelet alpha granule
A secretory organelle found in blood platelets, which is unique in that it exhibits further compartmentalization and acquires its protein content via two distinct mechanisms: (1) biosynthesis predominantly at the megakaryocyte (MK) level (with some vestigial platelet synthesis) (e.g. platelet factor 4) and (2) endocytosis and pinocytosis at both the MK and circulating platelet levels (e.g. fibrinogen (Fg) and IgG). (Gene Ontology, GO_0031091)
Link: http://amigo.geneontology.org/amigo/term/GO:0031091
